Set: UROC1
Species: Homo sapiens
Database: Harmonizome dataset Pathway Commons Protein-Protein Interactions
Description: urocanate hydratase 1. This gene encodes an enzyme involved in histidine catabolism, metabolizing urocanic acid to formiminoglutamic acid. The gene product is known to protect the skin from ultra violet rays and is contained in human sweat. Deficiency of this gene product in the liver is an apparent cause of mental retardation. Multiple transcript variants encoding different isoforms have been found for this gene.[provided by RefSeq, Sep 2009] (NCBI Entrez Gene Database, 131669)
Link: http://www.ncbi.nlm.nih.gov/gene/131669
Set type: interacting protein
Association: protein-protein associations from low-throughput or high-throughput protein-protein interaction data
Measurement: association by data aggregation

Genes (1):
- SUMO1 (small ubiquitin like modifier 1)
